# Cohen-Gibson Syndrome

Organism: Rattus norvegicus
Source: Rat Genome Database disease ontology annotations
Evidence codes: ISO sequence orthology

An overgrowth disorder characterized by increased somatic parameters apparent from birth and associated with variable intellectual disability. Affected individuals have dysmorphic facial features, advanced bone age, and skeletal abnormalities, including flaring of the metaphyses of the long bones, large hands with long fingers and camptodactyly, and often scoliosis or cervical spine anomalies. (OMIM)

Genes annotated directly (1):
- Eed (embryonic ectoderm development): ISO from OMIM; ISO from ClinVar PMID:17576681

Identifier: DOID:9001209
Synonyms: COGIS; EED-RELATED CONDITION
Parent terms: is a intellectual disability; is a syndrome; is a Musculoskeletal Abnormalities
